microRNA set: positive regulation of circadian rhythm (GO:0042753)
Species: Homo sapiens
Database: miEAA, GO Annotations indirect mature

microRNAs (311):
hsa-miR-3924, hsa-miR-17-5p, hsa-miR-1246, hsa-miR-302b-5p, hsa-miR-19b-3p, hsa-miR-548bb-3p, hsa-miR-548h-3p, hsa-miR-1250-3p, hsa-miR-940, hsa-miR-4643, hsa-miR-548ap-5p, hsa-miR-375-3p, hsa-miR-3133, hsa-miR-4709-5p, hsa-miR-6871-5p, hsa-miR-4433a-3p, hsa-miR-6739-5p, hsa-miR-548j-5p, hsa-miR-3674, hsa-miR-6884-5p, hsa-miR-4465, hsa-miR-10a-3p, hsa-miR-125a-5p, hsa-miR-98-3p, hsa-miR-4722-5p,
hsa-miR-4641, hsa-miR-3613-5p, hsa-miR-6760-5p, hsa-miR-548ae-3p, hsa-miR-559, hsa-miR-877-5p, hsa-miR-141-3p, hsa-miR-548ae-5p, hsa-miR-557, hsa-miR-4514, hsa-miR-15b-5p, hsa-miR-218-5p, hsa-miR-624-5p, hsa-miR-548z, hsa-let-7a-3p, hsa-miR-4690-3p, hsa-miR-203a-3p, hsa-miR-7843-3p, hsa-miR-5008-5p, hsa-miR-5580-3p, hsa-miR-320a-3p, hsa-miR-450b-3p, hsa-miR-6734-3p, hsa-miR-32-5p, hsa-miR-5089-5p,
hsa-miR-7848-3p, hsa-miR-450b-5p, hsa-miR-3680-3p, hsa-miR-548d-5p, hsa-miR-580-3p, hsa-miR-548am-5p, hsa-miR-6844, hsa-miR-92b-3p, hsa-miR-515-3p, hsa-miR-6818-5p, hsa-miR-493-3p, hsa-miR-504-3p, hsa-miR-505-3p, hsa-miR-5703, hsa-miR-1277-3p, hsa-miR-1297, hsa-miR-30b-3p, hsa-miR-27a-3p, hsa-miR-548am-3p, hsa-miR-107, hsa-miR-3115, hsa-miR-4635, hsa-miR-4692, hsa-miR-16-5p, hsa-miR-4538,
hsa-miR-765, hsa-miR-1909-5p, hsa-miR-6073, hsa-miR-6783-5p, hsa-miR-5582-5p, hsa-miR-450a-5p, hsa-miR-4781-3p, hsa-miR-154-3p, hsa-miR-548h-5p, hsa-miR-1185-2-3p, hsa-miR-142-3p, hsa-miR-4475, hsa-miR-2682-5p, hsa-miR-449c-3p, hsa-miR-6760-3p, hsa-miR-548w, hsa-miR-6838-5p, hsa-miR-548f-5p, hsa-miR-20a-5p, hsa-miR-548y, hsa-let-7f-1-3p, hsa-miR-7155-3p, hsa-miR-622, hsa-miR-548ay-5p, hsa-miR-4762-5p,
hsa-miR-1277-5p, hsa-miR-3646, hsa-miR-548a-3p, hsa-miR-548au-3p, hsa-miR-6765-3p, hsa-miR-367-3p, hsa-miR-204-5p, hsa-miR-1290, hsa-miR-548au-5p, hsa-miR-2054, hsa-miR-4750-3p, hsa-miR-182-5p, hsa-miR-4423-3p, hsa-miR-942-5p, hsa-miR-3667-3p, hsa-miR-625-3p, hsa-miR-603, hsa-miR-548i, hsa-miR-766-5p, hsa-miR-519d-3p, hsa-miR-6513-5p, hsa-miR-377-3p, hsa-miR-6728-5p, hsa-miR-6808-5p, hsa-miR-302d-5p,
hsa-miR-548j-3p, hsa-miR-466, hsa-miR-5697, hsa-miR-93-5p, hsa-miR-6870-3p, hsa-miR-5571-5p, hsa-miR-3611, hsa-miR-3714, hsa-miR-548d-3p, hsa-miR-7703, hsa-miR-211-5p, hsa-miR-548x-3p, hsa-miR-25-3p, hsa-miR-873-5p, hsa-miR-5010-3p, hsa-miR-548g-5p, hsa-miR-424-5p, hsa-miR-494-3p, hsa-miR-10b-5p, hsa-miR-155-5p, hsa-miR-519e-3p, hsa-miR-26a-5p, hsa-miR-6893-5p, hsa-miR-381-3p, hsa-miR-758-3p,
hsa-miR-18a-5p, hsa-miR-4536-5p, hsa-miR-3136-3p, hsa-miR-4494, hsa-miR-6878-5p, hsa-miR-485-3p, hsa-miR-548e-3p, hsa-miR-18b-5p, hsa-miR-4703-3p, hsa-miR-548ah-3p, hsa-miR-548ar-5p, hsa-miR-548bb-5p, hsa-miR-421, hsa-miR-507, hsa-miR-374a-5p, hsa-miR-4725-5p, hsa-miR-1179, hsa-miR-4698, hsa-miR-548aq-3p, hsa-miR-6770-5p, hsa-miR-554, hsa-miR-548a-5p, hsa-let-7f-5p, hsa-miR-6505-3p, hsa-miR-5680,
hsa-miR-195-5p, hsa-miR-513a-5p, hsa-miR-877-3p, hsa-miR-497-5p, hsa-miR-153-5p, hsa-let-7f-2-3p, hsa-miR-3936, hsa-miR-4516, hsa-miR-124-3p, hsa-miR-7109-3p, hsa-miR-4434, hsa-miR-26b-5p, hsa-miR-3122, hsa-miR-1468-3p, hsa-miR-548ac, hsa-miR-335-5p, hsa-miR-6778-3p, hsa-miR-6733-5p, hsa-miR-33b-3p, hsa-miR-190a-3p, hsa-miR-5685, hsa-miR-33b-5p, hsa-miR-326, hsa-let-7b-3p, hsa-miR-8086,
hsa-miR-19a-3p, hsa-miR-10a-5p, hsa-miR-548ar-3p, hsa-miR-122b-3p, hsa-miR-548b-5p, hsa-miR-3171, hsa-miR-20b-5p, hsa-miR-6814-5p, hsa-miR-4786-3p, hsa-miR-4325, hsa-miR-548aq-5p, hsa-miR-4668-5p, hsa-miR-32-3p, hsa-miR-656-3p, hsa-miR-887-5p, hsa-miR-548x-5p, hsa-miR-769-3p, hsa-miR-548az-3p, hsa-miR-193b-3p, hsa-miR-548ak, hsa-miR-487a-3p, hsa-miR-670-3p, hsa-miR-548ab, hsa-miR-374b-5p, hsa-miR-4768-3p,
hsa-miR-548t-5p, hsa-miR-3913-5p, hsa-miR-3662, hsa-miR-6826-5p, hsa-miR-137-3p, hsa-miR-615-3p, hsa-miR-548aj-5p, hsa-miR-21-3p, hsa-miR-147a, hsa-miR-127-5p, hsa-miR-15a-5p, hsa-miR-4478, hsa-miR-526b-5p, hsa-miR-144-3p, hsa-miR-8076, hsa-miR-506-5p, hsa-miR-4775, hsa-miR-8485, hsa-miR-539-3p, hsa-miR-5582-3p, hsa-miR-101-3p, hsa-miR-548an, hsa-miR-3129-3p, hsa-miR-1244, hsa-miR-3622b-3p,
hsa-miR-4666a-3p, hsa-miR-6892-5p, hsa-miR-3974, hsa-miR-4695-5p, hsa-let-7e-5p, hsa-miR-504-5p, hsa-miR-92a-3p, hsa-miR-4271, hsa-miR-4453, hsa-miR-183-5p, hsa-miR-4433b-3p, hsa-miR-3153, hsa-miR-621, hsa-miR-152-3p, hsa-miR-27b-3p, hsa-miR-5583-5p, hsa-miR-450a-1-3p, hsa-miR-34a-5p, hsa-miR-148b-3p, hsa-miR-3973, hsa-miR-548az-5p, hsa-miR-106a-5p, hsa-miR-3622a-3p, hsa-miR-5011-5p, hsa-miR-766-3p,
hsa-miR-1236-3p, hsa-miR-6832-3p, hsa-miR-548c-5p, hsa-miR-548o-5p, hsa-miR-150-5p, hsa-miR-363-3p, hsa-miR-548ad-5p, hsa-miR-34b-5p, hsa-miR-2113, hsa-miR-3622a-5p, hsa-miR-3929, hsa-miR-192-3p, hsa-miR-21-5p, hsa-miR-449c-5p, hsa-miR-548as-5p, hsa-miR-106b-5p, hsa-miR-548aw, hsa-miR-6740-3p, hsa-miR-876-5p, hsa-miR-548p, hsa-miR-605-3p, hsa-miR-526b-3p, hsa-miR-552-5p, hsa-miR-4789-3p, hsa-miR-186-5p,
hsa-miR-125b-5p, hsa-miR-3167, hsa-miR-483-3p, hsa-miR-548f-3p, hsa-miR-300, hsa-miR-4735-3p, hsa-miR-192-5p, hsa-miR-129-5p, hsa-miR-4280, hsa-miR-1185-1-3p, hsa-miR-548aj-3p
